Phenotype: increased cell population growth on phenylalanine nitrogen source
Species: Schizosaccharomyces pombe
Database: PomBase single-locus phenotype annotations
Description: A vegetative cell population phenotype in which cell growth is increased relative to normal in a medium containing phenylalanine as the nitrogen source.
Identifier: FYPO:0009027
Synonyms: increased vegetative cell growth on phenylalanine nitrogen source
Parent terms: is a increased vegetative cell population growth

Genes whose perturbation gives this phenotype (2):
- SPOM_SPNCRNA.650 (ncRNA): SPNCRNA.650+ (wild_type, Overexpression, cell growth assay) PMID:34984977
- SPOM_SPNCRNA.87 (ncRNA): SPNCRNA.87+ (wild_type, Overexpression, cell growth assay) PMID:34984977
